Organism: Canis lupus familiaris
Source: Gene Ontology annotations
Aspect: biological process
Evidence codes: IEA electronic annotation

Genes annotated directly (1):
- SLC25A23 (solute carrier family 25 member 23): involved in, IEA

Further genes annotated to more specific terms (28):
A0A8I3Q5C3, ABCC5, ABCC6, CALHM1, CALHM3, CALHM4, CALHM5, CALHM6, LOC490131, LRRC8A, LRRC8E, PANX1, SHOC2, SLC17A9, SLC25A17, SLC25A31, SLC25A4, SLC25A41, SLC25A42, SLC25A47, SLC25A5, SLC25A51, SLC25A53, SLC25A6, SLC35B1,
SLC35B2, SLC35B3, SLC46A2

GO term: adenine nucleotide transport
The directed movement of adenine nucleotides, ATP, ADP, and/or AMP, into, out of or within a cell, or between cells, by means of some agent such as a transporter or pore.
Identifier: GO:0051503
Parent terms: is a purine nucleotide transport
Child terms with annotated genes: ADP transport (12); ATP transport (19); NAD transport (4); 3'-phosphoadenosine 5'-phosphosulfate transport (2); cAMP transport (1); AMP transport (2); cyclic-GMP-AMP transmembrane import across plasma membrane (4); 5'-adenylyl sulfate transmembrane transport (1)
